Disease: esophagus adenocarcinoma
Species: Danio rerio
Database: Alliance of Genome Resources disease annotations
Description: An esophageal carcinoma that derives from epithelial cells of glandular origin.
Identifier: DOID:4914
Synonyms: adenocarcinoma of esophagus; esophageal adenocarcinoma; oesophageal adenocarcinoma
Parent terms: is a esophageal carcinoma; is a adenocarcinoma; is a Esophageal Neoplasms
Child terms with annotated genes: Barrett's adenocarcinoma (3)
Evidence codes: IEA electronic annotation

Associated genes (45):
- mmp14a (matrix metallopeptidase 14a (membrane-inserted)): implicated via orthology, IEA based on MMP14 (Hsa)
- cdc5l (cell division cycle 5 like): marker via orthology, IEA based on CDC5L (Hsa)
- ctsba (cathepsin Ba): marker via orthology, IEA based on CTSB (Hsa)
- ptgs2a (prostaglandin-endoperoxide synthase 2a): marker via orthology, IEA based on PTGS2 (Hsa); IEA based on Ptgs2 (Rno)
- foxp1a (forkhead box P1a): implicated via orthology, IEA based on FOXP1 (Hsa)
- bcl2a (BCL2 apoptosis regulator a): implicated via orthology, IEA based on BCL2 (Hsa)
- sod2 (superoxide dismutase 2, mitochondrial): implicated via orthology, IEA based on Sod2 (Rno)
- dre-mir-21-2 (microRNA 21-2): marker via orthology, IEA based on MIR21 (Hsa)
- casp8 (caspase 8, apoptosis-related cysteine peptidase): implicated via orthology, IEA based on CASP8 (Hsa)
- arid1aa (AT-rich interaction domain 1Aa): marker via orthology, IEA based on ARID1A (Hsa)
- mmp14b (matrix metallopeptidase 14b (membrane-inserted)): implicated via orthology, IEA based on MMP14 (Hsa)
- ptges (prostaglandin E synthase): marker via orthology, IEA based on Ptges (Rno)
- fas (Fas cell surface death receptor): marker via orthology, IEA based on FAS (Hsa)
- foxa1 (forkhead box A1): marker via orthology, IEA based on FOXA1 (Hsa)
- gstm.1 (glutathione S-transferase mu, tandem duplicate 1): implicated via orthology, IEA based on GSTM1 (Hsa)
- mmp9 (matrix metallopeptidase 9): marker via orthology, IEA based on MMP9 (Hsa)
- tnfrsfa (tumor necrosis factor receptor superfamily, member a): implicated via orthology, IEA based on TNFRSF10A (Hsa)
- emx2 (empty spiracles homeobox 2): marker via orthology, IEA based on EMX2 (Hsa)
- vdrb (vitamin D receptor b): implicated via orthology, IEA based on VDR (Hsa)
- grb7 (growth factor receptor bound protein 7): implicated via orthology, IEA based on GRB7 (Hsa)
- cyp19a1b (cytochrome P450 family 19 subfamily A member 1b): implicated via orthology, IEA based on CYP19A1 (Hsa)
- foxp1b (forkhead box P1b): implicated via orthology, IEA based on FOXP1 (Hsa)
- gstt1b (glutathione S-transferase theta 1b): implicated via orthology, IEA based on GSTT1 (Hsa)
- bcl2b (BCL2 apoptosis regulator b): implicated via orthology, IEA based on BCL2 (Hsa)
- birc2 (baculoviral IAP repeat containing 2): implicated via orthology, IEA based on BIRC3 (Hsa)
- ptger2a (prostaglandin E receptor 2a (subtype EP2)): marker via orthology, IEA based on Ptger2 (Rno)
- gpx3 (glutathione peroxidase 3): implicated via orthology, IEA based on GPX3 (Hsa)
- ercc1 (ERCC excision repair 1, endonuclease non-catalytic subunit): implicated via orthology, IEA based on ERCC1 (Hsa)
- cyp24a1 (cytochrome P450 family 24 subfamily A member 1): marker via orthology, IEA based on CYP24A1 (Hsa)
- mmp30 (matrix metallopeptidase 30): implicated via orthology, IEA based on MMP12 (Hsa), MMP3 (Hsa)
- slc67a1 (solute carrier family 67 member 1): implicated via orthology, IEA based on SLC67A1 (Hsa)
- gstt1a (glutathione S-transferase theta 1a): implicated via orthology, IEA based on GSTT1 (Hsa)
- ptger4a (prostaglandin E receptor 4 (subtype EP4) a): marker via orthology, IEA based on Ptger4 (Rno)
- vdra (vitamin D receptor a): implicated via orthology, IEA based on VDR (Hsa)
- ptgs1 (prostaglandin-endoperoxide synthase 1): marker via orthology, IEA based on Ptgs1 (Rno)
- dre-mir-21-1 (microRNA 21-1): marker via orthology, IEA based on MIR21 (Hsa)
- ptgs2b (prostaglandin-endoperoxide synthase 2b): marker via orthology, IEA based on Ptgs2 (Rno); IEA based on PTGS2 (Hsa)
- abl1 (ABL proto-oncogene 1, non-receptor tyrosine kinase): implicated via orthology, IEA based on ABL1 (Hsa)
- ctsbb (cathepsin Bb): marker via orthology, IEA based on CTSB (Hsa)
- becn1 (beclin 1, autophagy related): marker via orthology, IEA based on BECN1 (Hsa), Becn1 (Rno)
- cyp19a1a (cytochrome P450 family 19 subfamily A member 1a): implicated via orthology, IEA based on CYP19A1 (Hsa)
- kdr (kinase insert domain receptor (a type III receptor tyrosine kinase)): implicated via orthology, IEA based on KDR (Hsa)
- gstm.2 (glutathione S-transferase mu tandem duplicate 2): implicated via orthology, IEA based on GSTM1 (Hsa)
- ghrl (ghrelin and obestatin prepropeptide): implicated via orthology, IEA based on GHRL (Hsa)
- arid1ab (AT-rich interaction domain 1Ab): marker via orthology, IEA based on ARID1A (Hsa)

Further genes annotated to more specific terms (2):
- cyp26a1 (cytochrome P450 family 26 subfamily A member 1)
- gpx7 (glutathione peroxidase 7)
